Organism: Homo sapiens
Source: Harmonizome dataset GO Molecular Function Annotations 2025
Set type: molecular function
Association: gene-molecular function associations from curated gene annotations
Measurement: association by literature curation

Genes (9):
SYNJ1, INPPL1, INPP5D, INPP5J, INPP5A, INPP5E, INPP5B, OCRL, SYNJ2

Gene list: inositol-polyphosphate 5-phosphatase activity
Catalysis of the reactions: D-myo-inositol 1,4,5-trisphosphate + H2O = myo-inositol 1,4-bisphosphate + phosphate, and 1D-myo-inositol 1,3,4,5-tetrakisphosphate + H2O = 1D-myo-inositol 1,3,4-trisphosphate + phosphate. (Gene Ontology, GO_0004445)
Link: http://amigo.geneontology.org/amigo/term/GO:0004445
